Organism: Homo sapiens
Source: Harmonizome dataset HMDB Metabolites of Enzymes
Set type: metabolite
Association: protein-metabolite associations by manual literature curation
Measurement: association by literature curation

Genes (34):
APOA1 APOA4 APOA5 APOB APOC3 APOE CD36 CEL CES1 CETP CPT1A CPT1B CPT2 DGAT1 DGAT2 LIPA LIPC LIPE LIPF LIPG LPL MGLL MOGAT1 MOGAT2 MOGAT3
MTTP P4HB PLB1 PNLIP PNLIPRP1 PNLIPRP2 PNPLA3 PNPLA4 SLC27A1

Gene set: TG(18:4(6Z,9Z,12Z,15Z)/24:0/20:5(5Z,8Z,11Z,14Z,17Z))
Link: http://www.hmdb.ca/metabolites/HMDB55395
